abdomen
Mus musculus, Alliance of Genome Resources curated wild-type expression

Identifier: EMAPA:35102
Parent terms: part of abdominal segment of trunk
Child terms with annotated genes: abdomen musculature (57); abdomen blood vessel (1); abdomen skin (5); abdominal wall (2)
Aspect: anatomical structure

Genes expressed here (3):
- Ptk7 (PTK7 protein tyrosine kinase 7): (TS25, northern) PMID:15019986
- Dgkq (diacylglycerol kinase, theta): (TS25, immunohistochemistry) PMID:24079595
- Ell (elongation factor RNA polymerase II): (TS27, RNA in situ) PMID:9037066

Further genes annotated to more specific terms (65):
Amer1 Pygm Acta2 Chrng Egln3 Tead4 Hacd1 Por Plp1 Fhl1 Fndc5 Ntn1 Prkaca Epha3 Mstn Htra1 Cyp11a1 Cxcl12 Tmem14c Cyp26a1 Notch2 Zcchc12 Dgkb Pitx1 Tpm2
Alb Ghr Dpt Cdkn1c Hes6 Ahr Vgll3 Notch3 Arhgap36 Ndrg2 Adhfe1 Pax1 Pitx2 Fdx1 Zfp663 Nrk Ephb2 Tpm1 Pax7 Ctnna2 Tead3 Fap Ldb3 Rtl1 Tnnt3
Galnt17 Ano1 Art5 Fgf7 Ren1 Magel2 Ca13 Lrch2 Hsd3b Stc1 Notch1 Fibin Ryr1 Ryr3 Wt1
